GO0050920 regulation of chemotaxis
Mus musculus, miEAA, miRWalk GO mature

microRNAs (9):
- mmu-miR-150-5p
- mmu-miR-219a-5p
- mmu-miR-124-3p
- mmu-miR-9-5p
- mmu-miR-223-3p
- mmu-miR-340-5p
- mmu-miR-362-5p
- mmu-miR-541-5p
- mmu-miR-19b-3p
